ZNF350 (zinc finger protein 350)
Homo sapiens, ChEA3, GTEx co-expression library

Content: the 300 genes whose expression follows the factor's most closely across GTEx samples

Co-expressed genes (300):
ZNF613, ZNF230, ZNF701, C14orf93, ZSCAN16, VIM-AS1, ZNF564, AP5B1, CIRSR, CCDC174, ZNF319, FBXO38, PPP1R3D, ASB7, TLR1, NLRP12, C16orf54, TLR8, ARL11, HCG27, TIRAP, TREML2, P2RY13, TNFRSF10C, ZNF763,
SIRPB2, SLC22A4, PEAK3, NLRC4, AGTRAP, RASGRP4, FRAT1, DHRS13, ASB16-AS1, ST20, CEACAM4, CYB5R4, CLEC4E, AQP9, GPR141, RSBN1, UBR5-DT, SLC12A9, IGSF6, NFAM1, CARD8-AS1, ABTB1, FPR1, FLOT2, IL17RA,
PIK3CD-AS1, YIPF1, B9D2, CWF19L1, NCF4-AS1, S1PR4, ARHGDIB, MAPK14, TPM3P9, FRAT2, FUT7, IL18RAP, TIPE2, GAPT, TLR5, SELL, PTAFR, PIGB, NCF2, NAIP, CXCR2, EVI2B, AOAH-IT1, FCGR2A, PPM1M,
PIRAT1, FPR2, H3-3A, MAP3K3, DOK3, CTBS, VSIR, TLR6, HRH2, LILRA2, RGS18, ZNF586, TPK1, KCNH7, CSF3R, CLEC4A, TMEM260, C3orf62, RARA-AS1, PHF12, RGS19, ALPK1, GCA, CSF2RA, HAUS4,
IFITM2, CIDEB, KIAA0825, ZNF18, SLC31A2, ZBTB34, NHSL2, FCGR1BP, SUPT4H1, ADGRE2, IL10RB, HOXB13, NFE2, HCK, MXD3, TRIM21, MSRB1, FADD, ZNF611, APOBEC3A, RNASEL, NMI, ICAM3, LILRB3, MNDA,
CXCR1, LINC02288, SELPLG, ZNF14, LINC01271, PIK3CG, QTGAL, C19orf38, VMA12, CLEC4D, SIGLEC9, REM2, LINC02285, NFE4, MSL3, CKLF, LINC02289, ZDHHC18, ZNF799, C5AR2, CYP1B1-AS1, CAP1, PIGBOS1, ALOX12-AS1, ALOX5AP,
FGR, NCF4, GMFG, ARSG, ZNF813, COP1, ISY1, KLK4, CPPED1, CCNDBP1, TAS2R40, SIRPB1, XPO6, LINC00528, PLXNC1, SLC9A8, BIN3, ZNF746, TBXAS1, TLR9, PELATON, LINC01907, TSEN34, SWSAP1, DCLRE1C,
CSF2RB, NSUN3, SLC45A3, LINC01270, BIN2, RNF149, KIN, MOB3A, FAM13A-AS1, ALOX5, LCP1, TRMO, BST1, LILRA6, IRF2, SIGLEC5, GLIPR2, RGL4, PYGL, SMAP2, SHKBP1, MPPE1, PIAS1, LINC01410, SCYL3,
MYD88, LILRA5, SCNM1, RNF135, NCF1C, UBXN2B, HCLS1, USP3, FFAR2, ALPL, SLA, PGS1, SPI1, XKR8, VASP, MYO1F, RPS6KA1, FCER1G, JAML, NCF1B, LINC00173, LINC00593, FAM157A, LINC01506, ZNF490,
ZNF354A, SENCR, LINC00243, GPSM3, NAIF1, LAT2, ZNF687, ZNF180, DPEP2, NME8, BMX, LIPN, CD53, MED30, MCEMP1, C3orf86P, ZNF552, IMPDH1, SPATA1, ZSWIM8-AS1, ZNF615, ZNF467, GLT1D1, VIPAS39, CYTH4,
SECTM1, ZNF438, RIPOR2, LRRC25, C5orf67, NKX3-1, CYBC1, LY96, TASL, FBXL5, PLBD1, AGO4, PHF21A, S100Z, KCNE1, IRAK4, CD300LF, MMP25, SNX20, FGD3, LILRA1, RAB27A, GMIP, APBB1IP, LINC00937,
NRBF2, SP110, KCNE3, TREML3P, CFP, KDM4B, ZNF394, SOWAHD, C1orf162, ZNF761, TLR4, CLP1, KLK2, LHX4, VAV1, STAT5B, MEFV, GTF2B, USP15, PYCARD, ZNF155, RAB43, CXorf38, TYROBP, TNFSF8
